GO term: protein localization to mitotic spindle
Species: Mus musculus
Database: Gene Ontology annotations
Description: A process in which a protein is transported to, or maintained in, a location within a mitotic spindle.
Identifier: GO:1902480
Synonyms: protein localisation in mitotic spindle; protein localisation to mitotic spindle; protein localization in mitotic spindle
Parent terms: is a protein localization to microtubule cytoskeleton
Aspect: biological process
Evidence codes: IBA biological aspect of ancestor; IEA electronic annotation; ISO sequence orthology; ISS sequence or structural similarity

Genes annotated directly (2):
- Sack1d (scaffolding CK1 anchoring protein D): involved in, ISS; IBA; IEA; ISO
- Mapre1 (microtubule-associated protein, RP/EB family, member 1): involved in, IEA; ISO
